Organism: Homo sapiens
Source: Gene Ontology annotations
Aspect: molecular function
Evidence codes: EXP inferred from experiment; IBA biological aspect of ancestor; IDA direct assay; IEA electronic annotation; IMP mutant phenotype; ISS sequence or structural similarity; NAS non-traceable author statement; TAS traceable author statement

Genes annotated directly (8):
- LDAH (lipid droplet associated hydrolase): enables, IEA; ISS
- NCEH1 (neutral cholesterol ester hydrolase 1): enables, TAS; IEA
- CES1 (carboxylesterase 1): enables, IDA (part of cholesterol ester hydrolysis involved in cholesterol transport; has input cholesteryl oleate; has output oleate; has output cholesterol; part of cholesterol biosynthetic process) PMID:11015575; IDA PMID:16024911; IDA PMID:16971496; IDA PMID:18762277; 1 more
- LCAT (lecithin-cholesterol acyltransferase): enables, IDA (has input cholesterol) PMID:8016111
- LIPE (lipase E, hormone sensitive type): enables, IDA PMID:15716583; IDA PMID:8812477; IBA; IEA
- LIPN (lipase family member N): enables, IEA
- CEL (carboxyl ester lipase): enables, NAS PMID:12031288; EXP PMID:8471055; IEA; IBA
- LIPA (lipase A, lysosomal acid type): enables, IDA PMID:15269241; IDA PMID:1718995; IDA PMID:7204383; IDA PMID:8112342; 4 more

GO term: sterol ester esterase activity
Catalysis of the reaction: a sterol ester + H2O = a fatty acid + a sterol + H+.
Identifier: GO:0004771
Synonyms: sterol esterase activity
Parent terms: is a lipase activity; is a carboxylic ester hydrolase activity
